ISOC2 (Homo sapiens): relations recorded in MSigDB transcription factor motif sets

ISOC2 has its expression controlled by STAT1; STAT2.